GO term: DNA topological change
Species: Xenopus tropicalis
Database: Gene Ontology annotations
Description: The process in which a transformation is induced in the topological structure of a double-stranded DNA helix, resulting in a change in linking number.
Identifier: GO:0006265
Parent terms: is a DNA metabolic process; is a DNA conformation change
Aspect: biological process
Evidence codes: IBA biological aspect of ancestor; IEA electronic annotation

Genes annotated directly (3):
- top2a (DNA topoisomerase II alpha): acts upstream of or within, IEA
- actr2 (ARP2 actin-related protein 2 homolog): involved in, IBA
- top2b (DNA topoisomerase II beta): acts upstream of or within, IEA

Genes annotated directly: acts upstream of or within, IEA | involved in, IBA (5):
- top1 (DNA topoisomerase I gene 1)
- top1.2 (DNA topoisomerase I, gene 2)
- top1mt (DNA topoisomerase I mitochondrial)
- top3a (DNA topoisomerase III alpha)
- top3b (DNA topoisomerase III beta)
